# Scrib-APC-beta-catenin complex

Organism: Gallus gallus
Source: Gene Ontology annotations
Aspect: cellular component
Evidence codes: IEA electronic annotation

A protein complex that contains the Scribble protein (a cell polarity determinant), the tumor suppressor protein adenomatous polyposis coli (APC), and beta-catenin; may be involved in the control of cell proliferation.

Genes annotated directly (2):
- CTNNB1 (catenin beta 1): part of, IEA
- SCRIB (scribble planar cell polarity protein): part of, IEA

Identifier: GO:0034750
Parent terms: is a protein-containing complex; part of cytoplasm
